# ER-associated misfolded protein catabolic process

Organism: Homo sapiens
Source: Harmonizome dataset GO Biological Process Annotations 2023
Set type: biological process
Association: gene-biological process associations from curated gene annotations
Measurement: association by literature curation

The chemical reactions and pathways resulting in the breakdown of misfolded proteins transported from the endoplasmic reticulum and targeted to cytoplasmic proteasomes for degradation. (Gene Ontology, GO_0071712)

Genes (10):
AUP1, BAG6, DERL1, RNF185, RNF5, TOR1A, UFD1, UGGT1, UGGT2, VCP

Link: http://amigo.geneontology.org/amigo/term/GO_0071712
